GO term: biotin metabolic process
Species: Escherichia coli K-12
Database: Gene Ontology annotations
Description: The chemical reactions and pathways involving biotin, cis-tetrahydro-2-oxothieno(3,4-d)imidazoline-4-valeric acid; the (+) enantiomer is very widely distributed in cells and serves as a carrier in a number of enzymatic beta-carboxylation reactions.
Identifier: GO:0006768
Synonyms: biotin metabolism; vitamin B7 metabolic process; vitamin B7 metabolism; vitamin H metabolic process; vitamin H metabolism
Parent terms: is a sulfur compound metabolic process; is a monocarboxylic acid metabolic process
Child terms with annotated genes: biotin biosynthetic process (10)
Aspect: biological process
Evidence codes: IMP mutant phenotype

Genes annotated directly (1):
- birA (DNA-binding transcriptional repressor/biotin-): involved in, IMP PMID:10497026; IMP PMID:11124029

Further genes annotated to more specific terms (9):
bioH, bioA, fabG, bioC, bioD, fabI, bioB, bioF, bidA
